Set: Palatal anomalies-widely spaced teeth-facial dysmorphism-developmental delay syndrome ORPHA:477993
Species: Homo sapiens
Database: Enrichr library Orphanet Augmented 2021
Set type: genes associated with a disease
Resource: http://www.orphadata.org/

Genes (101):
ACACA, ACLY, BEND3, BUB1, BUB1B, CAD, CAPRIN1, CBX2, CCNA2, CCNB1, CCNB2, CCT2, CCT3, CCT4, CCT6A, CCT7, CDC20, CDC25A, CDC7, CENPF, CKAP5, CSE1L, CSNK2A1, DHX9, DLGAP5,
DNMT3B, DSCC1, GMPS, GTF3C4, HDAC2, HMGB3, HNRNPA1, HNRNPU, HSP90AB1, HSPD1, IARS1, ILF3, INCENP, IPO5, IPO9, KDM1A, KHDRBS1, KIF11, KIF15, KIF20A, KIF2C, KIF4A, KPNA2, LMNB2, LRPPRC,
MCM2, MCM3, MCM4, MEX3A, MSH2, MSH6, NCAPD2, NCAPG, NDC1, NOLC1, NONO, NPM1, NSD2, NT5DC2, NUCLEOLIN, NUP205, PAICS, PARP1, PDCD11, PLK4, POLA1, PPAT, PRC1, PRKDC, RAC3,
RACGAP1, RAD54B, RAD54L, RANBP1, RCC2, RCOR2, RRM1, RRP1B, SEPHS1, SET, SF3B3, SMARCC1, SRSF1, SSRP1, SUPT16H, TEDC2, TICRR, TPX2, TTK, TUBB, UBFD1, WDHD1, XPO5, XRCC5, ZBTB12,
ZNF887P
